# rno-miR-370-3p

Organism: Rattus norvegicus
Source: miRDB v6.0
Method: targets predicted by MirTarget, scored from 50 to 100; a score above 80 is most likely real

Predicted targets, score 80 to 90 (24):
- Adarb1 (adenosine deaminase, RNA-specific, B1)
- Cobl (cordon-bleu WH2 repeat protein)
- Col4a4 (collagen type IV alpha 4 chain)
- Dync2li1 (dynein cytoplasmic 2 light intermediate chain 1)
- Edn2 (endothelin 2)
- Ep400 (E1A binding protein p400)
- Frk (fyn-related Src family tyrosine kinase)
- Gemin8 (gem (nuclear organelle) associated protein 8)
- Glyctk (glycerate kinase)
- Lilrb2 (leukocyte immunoglobulin like receptor B2)
- Mknk1 (MAPK interacting serine/threonine kinase 1)
- Mtmr3 (myotubularin related protein 3)
- Myf6 (myogenic factor 6)
- Nfasc (neurofascin)
- Pogk (pogo transposable element derived with KRAB domain)
- Polr3h (RNA polymerase III subunit H)
- Rab7b (Rab7b, member RAS oncogene family)
- Rfx7 (regulatory factor X, 7)
- Rnf20 (ring finger protein 20)
- Slc27a1 (solute carrier family 27 member 1)
- Smg7 (SMG7 nonsense mediated mRNA decay factor)
- Sptssb (serine palmitoyltransferase, small subunit B)
- Tjp1 (tight junction protein 1)
- Vamp1 (vesicle-associated membrane protein 1)

Predicted targets, score 90 to 100 (7):
- Ccnj (cyclin J)
- Gpd1 (glycerol-3-phosphate dehydrogenase 1)
- Ino80 (INO80 complex ATPase subunit)
- Klf12 (KLF transcription factor 12)
- Med19 (mediator complex subunit 19)
- Smad1 (SMAD family member 1)
- Zfp329 (zinc finger protein 329)

Transcript models since retired from RefSeq, score 80 or more (2):
NM_001009424 NM_001106466
